neuronal ceroid lipofuscinosis 4
Caenorhabditis elegans, Alliance of Genome Resources disease annotations

A neuronal ceroid lipofuscinosis that is characterized by autosomal dominant inheritance, onset of symptoms (psychiatric manifestations, seizures, cerebellar ataxia, and cognitive decline) in adulthood and has material basis in heterozygous mutation in the DNAJC5 gene on chromosome 20q13.

Identifier: DOID:0110720
Synonyms: autosomal dominant neuronal ceroid lipofuscinosis 4B; autosomal dominant neuronal ceroid lipofuscinosis 4B (Kufs type); CEROID LIPOFUSCINOSIS, NEURONAL, 4 (KUFS TYPE); CLN4B; CLN4B disease; DNAJC5-RELATED DISORDER
Parent terms: is a autosomal dominant disease; is a neuronal ceroid lipofuscinosis
Evidence codes: IEA electronic annotation

Associated genes (1):
- dnj-14 (J domain-containing protein): implicated via orthology, IEA based on Csp (Dme), DNAJC5 (Hsa)
